mesenchymal to epithelial transition involved in metanephros morphogenesis (GO:0003337)
Mus musculus, miEAA, GO Annotations indirect mature

microRNAs (20):
mmu-miR-106b-5p, mmu-miR-1192, mmu-miR-129-5p, mmu-miR-142a-5p, mmu-miR-17-5p, mmu-miR-1962, mmu-miR-20a-5p, mmu-miR-26a-5p, mmu-miR-3062-5p, mmu-miR-3065-5p, mmu-miR-335-3p, mmu-miR-340-5p, mmu-miR-344g-3p, mmu-miR-3470a, mmu-miR-485-5p, mmu-miR-495-3p, mmu-miR-539-5p, mmu-miR-741-3p, mmu-miR-760-3p, mmu-miR-879-5p
